Organism: Rattus norvegicus
Source: Rat Genome Database Pathway Ontology annotations
Evidence codes: ISO sequence orthology

Genes annotated directly: ISO from SMPDB (17):
Scp2, Baat, Cyp27a1, Ch25h, Akr1d1, Hsd3b7, Cyp39a1, Akr1c1, Cyp7b1, Hsd17b4, Slc27a5, Lipa, Cyp7a1, Acox2, Cyp8b1, Cyp46a1, Amacr

Pathway: familial hypercholanemia pathway
A condition characterized by elevated serum bile acid concentration that can be due to defects in any of several genes.
Identifier: PW:0002302
Synonyms: familial hypercholanemia disease pathway
Parent terms: is a inborn error of steroid metabolism pathway
